microRNA set: GCUGGCA
Species: Gallus gallus
Database: miEAA, miRBase Seed family mature

microRNAs (1):
gga-miR-6649-3p
